Organism: Xenopus laevis
Source: Gene Ontology annotations
Aspect: molecular function
Evidence codes: IEA electronic annotation

Genes annotated directly: enables, IEA (9):
- atp13a2.L (ATPase cation transporting 13A2 L homeolog)
- atp13a4.L (ATPase type 13A4 L homeolog)
- atp13a4.S (ATPase type 13A4 S homeolog)
- atp13a5l.2.L (ATPase type 13A5 like gene 2 L homeolog)
- atp13a5l.3.L (ATPase type 13A5 like gene 3 L homeolog)
- atp13al.L (ATPase type 13A like L homeolog)
- atp13al.S (ATPase type 13A like S homeolog)
- atp7a.L (ATPase copper transporting alpha L homeolog)
- atp7b.L (ATPase, Cu++ transporting, beta polypeptide L homeolog)

Further genes annotated to more specific terms (59):
- atp12a.L (ATPase, H+/K+ transporting, nongastric, alpha polypeptide L homeolog)
- atp12a.S (ATPase, H+/K+ transporting, nongastric, alpha polypeptide S homeolog)
- atp1a1.L (ATPase Na+/K+ transporting subunit alpha 1 L homeolog)
- atp1a1.S (ATPase Na+/K+ transporting subunit alpha 1 S homeolog)
- atp1a2.L (ATPase, Na+/K+ transporting, alpha 2 polypeptide L homeolog)
- atp1a2.S (ATPase, Na+/K+ transporting, alpha 2 polypeptide S homeolog)
- atp1a3.L (ATPase, Na+/K+ transporting, alpha 3 polypeptide L homeolog)
- atp1a3.S (ATPase, Na+/K+ transporting, alpha 3 polypeptide S homeolog)
- atp2a1.S (ATPase, Ca++ transporting, cardiac muscle, fast twitch 1 S homeolog)
- atp2a2.S (ATPase, Ca++ transporting, cardiac muscle, slow twitch 2 S homeolog)
- atp2a3.L (ATPase sarcoplasmic/endoplasmic reticulum Ca2+ transporting 3 L homeolog)
- atp2a3.S (ATPase sarcoplasmic/endoplasmic reticulum Ca2+ transporting 3 S homeolog)
- atp2b1.S (ATPase, Ca++ transporting, plasma membrane 1 S homeolog)
- atp2b2.L (ATPase plasma membrane Ca2+ transporting 2 L homeolog)
- atp2b2.S (ATPase plasma membrane Ca2+ transporting 2 S homeolog)
- atp2b3.S (ATPase, Ca++ transporting, plasma membrane 3 S homeolog)
- atp2b4.S (ATPase plasma membrane Ca2+ transporting 4 S homeolog)
- atp2c1.L (ATPase, Ca++ transporting, type 2C, member 1 L homeolog)
- atp2c1.S (ATPase, Ca++ transporting, type 2C, member 1 S homeolog)
- atp2c2.L (ATPase, Ca++ transporting, type 2C, member 2 L homeolog)
- atp2c2.S (ATPase, Ca++ transporting, type 2C, member 2 S homeolog)
- atp4a.S (ATPase H+/K+ transporting subunit alpha S homeolog)
- atp6v0a1.L (ATPase, H+ transporting, lysosomal V0 subunit a1 L homeolog)
- atp6v0a1.S (ATPase, H+ transporting, lysosomal V0 subunit a1 S homeolog)
- atp6v0a2.L (ATPase H+ transporting V0 subunit a2 L homeolog)
- atp6v0a4.L (ATPase H+ transporting V0 subunit a4 L homeolog)
- atp6v0b.L (ATPase, H+ transporting, lysosomal 21kDa, V0 subunit b L homeolog)
- atp6v0b.S (ATPase, H+ transporting, lysosomal 21kDa, V0 subunit b S homeolog)
- atp6v0c.L (ATPase, H+ transporting, lysosomal 16kDa, V0 subunit c L homeolog)
- atp6v0c.S (ATPase, H+ transporting, lysosomal 16kDa, V0 subunit c S homeolog)
- atp6v0d1.L (ATPase, H+ transporting, lysosomal 38kDa, V0 subunit d1 L homeolog)
- atp6v0d2.L (ATPase, H+ transporting, lysosomal 38kDa, V0 subunit d2 L homeolog)
- atp6v0e1.L (ATPase, H+ transporting, lysosomal 9kDa, V0 subunit e1 L homeolog)
- atp6v0e1.S (ATPase, H+ transporting, lysosomal 9kDa, V0 subunit e1 S homeolog)
- atp6v0e2.S (ATPase, H+ transporting V0 subunit e2 S homeolog)
- atp6v1a.L (ATPase H+ transporting V1 subunit A L homeolog)
- atp6v1a.S (ATPase H+ transporting V1 subunit A S homeolog)
- atp6v1al.L (ATPase, H+ transporting, lysosomal 70kDa, V1 subunit A like L homeolog)
- atp6v1b1.L (ATPase H+ transporting V1 subunit B1 L homeolog)
- atp6v1b2.L (ATPase, H+ transporting, lysosomal 56/58kDa, V1 subunit B2 L homeolog)
- atp6v1b2.S (ATPase, H+ transporting, lysosomal 56/58kDa, V1 subunit B2 S homeolog)
- atp6v1c1.L (ATPase, H+ transporting, lysosomal 42kDa, V1 subunit C1 L homeolog)
- atp6v1c1.S (ATPase, H+ transporting, lysosomal 42kDa, V1 subunit C1 S homeolog)
- atp6v1c2.L (ATPase, H+ transporting, lysosomal 42kDa, V1 subunit C2 L homeolog)
- atp6v1c2.S (ATPase, H+ transporting, lysosomal 42kDa, V1 subunit C2 S homeolog)
- atp6v1d.L (ATPase, H+ transporting, lysosomal 34kDa, V1 subunit D L homeolog)
- atp6v1d.S (ATPase, H+ transporting, lysosomal 34kDa, V1 subunit D S homeolog)
- atp6v1e1.L (ATPase, H+ transporting, lysosomal 31kDa, V1 subunit E1 L homeolog)
- atp6v1e1.S (ATPase, H+ transporting, lysosomal 31kDa, V1 subunit E1 S homeolog)
- atp6v1f.L (ATPase, H+ transporting, lysosomal 14kDa, V1 subunit F L homeolog)
- atp6v1f.S (ATPase, H+ transporting, lysosomal 14kDa, V1 subunit F S homeolog)
- atp6v1g1.S (ATPase, H+ transporting, lysosomal 13kDa, V1 subunit G1 S homeolog)
- atp6v1g2.L (ATPase H+ transporting V1 subunit G2 L homeolog)
- atp6v1g2.S (ATPase H+ transporting V1 subunit G2 S homeolog)
- atp6v1g3.L (ATPase, H+ transporting, lysosomal 13kDa, V1 subunit G3 L homeolog)
- atp6v1g3.S (ATPase, H+ transporting, lysosomal 13kDa, V1 subunit G3 S homeolog)
- atp6v1h.L (ATPase, H+ transporting, lysosomal 50/57kDa, V1 subunit H L homeolog)
- atp6v1h.S (ATPase, H+ transporting, lysosomal 50/57kDa, V1 subunit H S homeolog)
- tcirg1.L (T cell immune regulator 1, ATPase H+ transporting V0 subunit a3 L homeolog)

GO term: ATPase-coupled monoatomic cation transmembrane transporter activity
Enables the transfer of a solute or solutes from one side of a membrane to the other according to the reaction: ATP + H2O + cation(out) = ADP + phosphate + cation(in).
Identifier: GO:0019829
Synonyms: ATP-dependent cation transmembrane transporter activity; cation-transporting ATPase activity
Parent terms: is a monoatomic cation transmembrane transporter activity; is a active monoatomic ion transmembrane transporter activity; is a ATPase-coupled transmembrane transporter activity
Child terms with annotated genes: P-type calcium transporter activity (13); P-type proton-exporting transporter activity (3); P-type sodium transporter activity (5); P-type potassium transmembrane transporter activity (9); proton-transporting ATPase activity, rotational mechanism (37); P-type monovalent copper transporter activity (2)
